GO term: galactosyltransferase activity
Species: Homo sapiens
Database: Gene Ontology annotations
Description: Catalysis of the transfer of a galactosyl group to an acceptor molecule, typically another carbohydrate or a lipid.
Identifier: GO:0008378
Parent terms: is a hexosyltransferase activity
Child terms with annotated genes: UDP-galactosyltransferase activity (24); beta-1,3-galactosyltransferase activity (6)
Aspect: molecular function
Evidence codes: IBA biological aspect of ancestor; IDA direct assay; IEA electronic annotation; IMP mutant phenotype; NAS non-traceable author statement; TAS traceable author statement

Genes annotated directly (9):
- A4GALT (alpha 1,4-galactosyltransferase (P1PK blood group)): enables, IDA PMID:10747952; IDA PMID:10748143; IBA
- B3GNT6 (UDP-GlcNAc:betaGal beta-1,3-N-acetylglucosaminyltransferase 6): enables, IDA PMID:11821425; IBA
- B4GALT1 (beta-1,4-galactosyltransferase 1): enables, NAS PMID:7540104; IEA
- B4GALT2 (beta-1,4-galactosyltransferase 2): enables, TAS PMID:9405390; IBA
- B4GALT3 (beta-1,4-galactosyltransferase 3): enables, IDA PMID:9405390; TAS PMID:9405390; IBA
- B4GALT4 (beta-1,4-galactosyltransferase 4): enables, TAS PMID:9792633; IBA
- B4GALT5 (beta-1,4-galactosyltransferase 5): enables, TAS PMID:9597550; TAS
- B4GALT6 (beta-1,4-galactosyltransferase 6): enables, IDA PMID:10320813; TAS PMID:9597550
- B4GALT7 (beta-1,4-galactosyltransferase 7): enables, TAS PMID:10473568; IDA PMID:10506123; IMP PMID:16583246

Further genes annotated to more specific terms (16):
COLGALT1, QTGAL, B3GALT4, PLOD3, UGT3A2, UGT8, B3GALT5, B3GALT2, B3GALT6, COLGALT2, C1GALT1, ABO, B3GALT1, LALBA, B3GALNT1, A3GALT2
